# negative regulation of filamentous growth of a population of unicellular organisms in response to chemical stimulus

Organism: Candida albicans SC5314
Source: Gene Ontology annotations
Aspect: biological process
Evidence codes: IMP mutant phenotype

Any process that stops, prevents or reduces the frequency, rate or extent of filamentous growth of a population of unicellular organisms in response to chemical stimulus.

Genes annotated directly (3):
- SCH9 (serine/threonine protein kinase): acts upstream of or within, IMP PMID:21335533
- TPK1 (cAMP-dependent protein kinase catalytic subunit TPK1): acts upstream of or within, IMP PMID:21335533
- HOT1: acts upstream of or within, IMP PMID:28369931

Identifier: GO:1900438
Synonyms: down regulation of filamentous growth of a population of unicellular organisms in response to chemical stimulus; down-regulation of filamentous growth of a population of unicellular organisms in response to chemical stimulus; downregulation of filamentous growth of a population of unicellular organisms in response to chemical stimulus
Parent terms: is a negative regulation of response to stimulus; is a negative regulation of filamentous growth of a population of unicellular organisms; is a regulation of filamentous growth of a population of unicellular organisms in response to chemical stimulus
Regulates: negatively regulates filamentous growth of a population of unicellular organisms in response to chemical stimulus
